Set: trps1 cg
Species: Homo sapiens
Database: Enrichr library Enrichr Users Contributed Lists 2020
Set type: gene lists contributed by users
Resource: https://maayanlab.cloud/Enrichr

Genes (159):
ACTR6, ALAD, ANGEL2, AP1M2, APPL1, APTX, ARL8B, ARMC1, ARPP19, ASB13, ATF1, AZI2, BBS10, BSDC1, BSPRY, BTBD1, CBR4, CCDC51, CCDC91, CELSR2, CHMP5, CHPT1, CNOT6, COPS4, COPZ1,
COX15, COXFA4, CRNKL1, CSAD, CSNK1G3, CSRNP2, CUEDC2, CUTA, DCAF10, DCAF6, DENR, DTWD1, EDEM3, ENOPH1, ETAA1, EXD2, FAM13B, FBXO3, FBXW4, FNBP1L, GALNT11, GLCE, GLT8D1, GOLPH3, GOLPH3L,
GON4L, GRHL2, HEBP1, HMG20A, IARS2, IFT74, IFT81, IMPACT, KCTD3, KLHDC2, KRIT1, KTN1, LCMT1, LIN7C, LRBA, LUC7L2, LZTFL1, MAP4K3, MEAF6, MED13L, MED23, MED4, MIS12, MRPS10, MRPS28,
MRPS30, MTMR6, NDFIP1, NDUFC2, NDUFC2-KCTD14, NFU1, NHLRC2, NOC3L, NUBPL, OLA1, OXR1, PCNP, PLA2G12A, PLEKHA5, PLEKHF2, PNMA1, PNPO, POLI, POLR3E, POMGNT1, PXMP2, PYROXD1, RAB25, RANGRF, RBKS,
RBM22, RCBTB1, RCOR3, RDH14, RHOT1, RMND1, RPL22, RPS27L, RRN3, RRN3P2, RRP15, RSBN1, S100PBP, SECISBP2, SEH1L, SHQ1, SIRT1, SLC48A1, SLTM, SPCS1, SUCLG2, TBX3, TCEA1, TCTN1, TFB2M,
THAP1, THOC7, TM2D1, TM2D3, TM9SF3, TMED7, TMED7-TICAM2, TMEM168, TMEM80, TMEM9B, TRAPPC2, TRIM44, TRPS1, TSEN34, TSPAN13, TSPYL1, TSPYL6, TTC19, TYW2, UBP1, UBQLN2, UBR7, VPS28, VPS4B, YEATS4,
YTHDF2, YTHDF3, YY1AP1, ZC3H7A, ZCCHC10, ZFAND1, ZFAND6, ZNF236, ZNF280D
